Organism: Homo sapiens
Source: Enrichr library DepMap CRISPR GeneDependency CellLines 2023
Set type: genes whose CRISPR knockout reduces the fitness of a cancer cell line
Resource: https://depmap.org/

Genes (444):
POLQ, ZNHIT1, TOX4, ZNF771, ATP5ME, CDK2AP2, MRPL14, NDUFA8, CEP43, FOXK1, LSM14A, CARM1, SOWAHC, IMMT, CCDC87, NUSAP1, GATAD2A, LRRC37A2, RPIA, GET1, ORC3, ZBTB7B, RNF40, TAF6L, WAC,
HSPA14, SVBP, KRTAP4-8, HAPSTR1, SLC39A10, KAT6A, OTUD5, PNISR, LAGE3, FERMT2, SCNM1, PXN, LIN37, DNAJC21, CUL2, PPM1G, TRPS1, UFL1, C1D, NARS2, CHD8, NDUFB8, NDUFAF3, RAB35, SPATA13,
DOT1L, VOPP1, GOLGA8M, C9orf78, MICOS13, HSD17B12, EIF5B, MPHOSPH8, SLC7A5, PFAS, NDUFS7, UXS1, PYM1, NFYA, INTS10, CACYBP, KPNA2, RFFL, SLTM, POT1, LAMTOR4, C17orf58, HDAC1, MAF1, NSMCE2,
FAM50A, AARS2, RASA4, RANBP1, SRRM2, SEPHS1, CHKA, HEXIM1, KIDINS220, BIRC6, DNAJA1, INTS14, CAD, RAB11A, GOLGA6L6, PRPF39, BAZ1B, C1orf122, BICDL2, WDR59, FADD, ALDOC, BET1, NUTM2A, IMPDH2,
CA5A, GOT2, PALB2, KIAA2013, MAPRE1, VCPIP1, CNOT2, FKBPL, MTRF1L, BAP1, KNTC1, MICOS10, PRAMEF18, DRG1, NAF1, RND1, PAQR6, ATXN10, OR7G2, KMT5B, MEX3A, FAAP24, SNRPA, COX10, SPTLC2,
PTP4A2, HIKESHI, TCIRG1, PIK3R4, CYC1, RHOD, MDM2, MBTD1, ELF2, NFRKB, SSBP3, IER3IP1, NASP, MRPS17, MED19, ZNF674, FPGS, HAPLN2, GRHL2, ANKRD49, LEMD2, FOXA1, AAAS, NABP2, EAF1,
SLC16A3, UFM1, UNC119, NDUFA2, TALDO1, MEAF6, ARMC5, SCG5, VCF2, RAB10, GSDMA, ARHGAP11A, POLE3, TCERG1, CREBBP, UBA5, NAA35, BTAF1, ZNF593, MAPKAP1, CASC3, CABP4, NUDT16L1, DPY30, KRTAP5-1,
DRAP1, ZFAT, NAMPT, COG4, ATP5MG, AHNAK, WDR26, RCOR1, AQP7, LCE1B, DCTN1, TADA3, ITGB5, NDUFS1, DNAJB6, ADAMTSL4, ATP5PO, PPP6C, PRUNE1, MED15, MT2A, PRDM10, AVPR1A, ZFR, SSBP4,
INTS13, JMJD6, MRPL11, AQP12B, SFTA2, SDHA, NDUFS2, MRPS35, ERBB2, KIF18B, SUCLG1, DPM3, EIF5AL1, CHTOP, MCMBP, MED7, CCDC106, BRAT1, SUPT7L, TUBB4B, KIF2C, ZMIZ1, ARID2, SPATA31A7, PYGO2,
ZNF273, LARS2, DLST, DDA1, CNIH2, AKIRIN1, CAMLG, PSME3, SERF2, LRP5, TRIM28, EED, ASF1B, GART, GRK2, TACC3, USP17L13, ZW10, COX6C, MT1G, CIT, ICE2, KMT2D, LGALS9, TNFRSF8,
HSF1, UFC1, ESR1, CNOT7, KRTAP17-1, H2AC7, NPEPPS, TMCO6, HELZ, DDX19A, MRPL47, UNC50, OTUB1, SDHB, MIMS1, FRG2C, COX6B1, TTC5, GGTLC1, COASY, CSNK1D, ASCC3, ATIC, NT5C3B, LARP7,
IPPK, UBB, IDH3A, DHODH, NDUFA13, SPDEF, KMT2A, DLD, CAND1, EIF4H, PIK3CB, ZFX, INTS15, PRKACA, MLLT1, CHTF18, GMNN, UBE2H, FARS2, TFAP2C, ZC3H3, DUSP22, TMSB10, CNN2, PLEKHM1,
GLMN, OGA, COG7, GET4, SUZ12, MPHOSPH6, PPP6R3, GOLGA8R, RAB7A, CHTF8, OR10A4, TSC22D2, PTMS, MSL1, XPR1, ZNF730, OR6C6, RCE1, TRMT10C, CSDE1, TIPARP, HSBP1, MRPS18B, NME2, SMARCD1,
VCL, SLC4A7, COX5B, H2BC26, YIPF5, TEDC1, TIPRL, ADSS2, CTDNEP1, CTAGE9, C18ORF21, UBE2Q1, CEP85, EXOC8, ARF1, ZNF687, CBLL1, SP1, CARNMT1, TUBD1, GATA3, SAMD4B, NACA2, SLC25A5, ATXN7L3,
SLC2A1, AGAP9, CCS, PC, MRPL3, NFKBIE, SUPT3H, UMPS, COXFA4, HNRNPA1L2, DNAJC7, MBTPS2, MTHFD1, PLAA, WAPL, NDE1, SLC3A2, NDUFV1, EXOC2, LRRC37B, DROSHA, MRPL28, TKT, ZWILCH, KRTAP5-3,
HEATR3, ITGAV, KHSRP, PARS2, ASH1L, LIAS, BRPF1, TRAF2, ATP5MC2, LDB1, PGM3, XRCC4, GTF2I, GNG5, UBR5, ZNF91, CCNF, UBA6, ZNF217, PI4KB, THRAP3, CWC25, MIOS, POLR2M, TNPO1,
MRPS25, RICTOR, PPM1D, RCC1L, QRICH1, SLC29A2, ANKHD1, KRAS, PDZK1, CEP131, LIMD2, RRP36, CYB5R4, REV3L, POM121, DPY19L2, B4GAT1, CLK2, MAEA, TAF13, SRM, KHDRBS1, RSPH9, ZNF511, WASHC2C,
CD2BP2, RIPK3, TRIT1, NCKAP1, KRTAP10-9, KRTAP4-9, TRIP12, WDR73, SIAH1, NFE2L3, BCL9L, UBAP2L, LMX1B, MRPL24, NSMCE4A, NUP35, YAP1, CTBP2, MED10

Set: ZR-75-1
